Organism: Homo sapiens
Source: Alliance of Genome Resources disease annotations
Evidence codes: IAGP association of genotype and phenotype; IEA electronic annotation

Associated genes (1):
- ZNF469 (zinc finger protein 469): implicated via orthology, IEA based on Zfp469 (Mmu) | implicated, IAGP

Disease: brittle cornea syndrome 1
An Ehlers-Danlos syndrome that is characterized by blue sclerae, corneal rupture after minor trauma, keratoconus or keratoglobus, hyperelasticity of the skin, and hypermobility of the joints and has material basis in homozygous mutation in the ZNF469 gene on chromosome 16q24.
Identifier: DOID:14775
Synonyms: BCS1; CORNEAL FRAGILITY KERATOGLOBUS, BLUE SCLERAE AND JOINT HYPERMOBILITY; Corneal fragility, keratoglobus, blue sclerae, joint hyperextensibility; dysgenesis mesodermalis corneae et sclerae; EDS6B; Ehlers-Danlos syndrome 6B
Parent terms: is a autosomal recessive disease; is a Brittle Cornea Syndrome
